Mediterraneibacter gnavus: curated Gene Ontology annotations
Source: UniProt-GOA
Evidence codes: EXP inferred from experiment; IDA direct assay

defense response to Gram-positive bacterium (biological process, GO:0050830)
- rumA1 (Ruminococcin-A): involved in, IDA PMID:11526013

melibiose catabolic process (biological process, GO:0005995)
- agaSK (Bifunctional alpha-galactosidase/sucrose kinase AgaSK): involved in, IDA PMID:21931163

positive regulation of biosynthetic process of antibacterial peptides active against Gram-positive bacteria (biological process, GO:0006965)
- rumA1: involved in, IDA PMID:11526013

protein homotetramerization (biological process, GO:0051289)
- agaSK: involved in, IDA PMID:21931163

raffinose catabolic process (biological process, GO:0034484)
- agaSK: involved in, IDA PMID:21931163

stachyose metabolic process (biological process, GO:0033531)
- agaSK: involved in, IDA PMID:21931163

7-beta-hydroxysteroid dehydrogenase (NADP+) activity (molecular function, GO:0047022)
- R9UAM1 (7beta-hydroxysteroid dehydrogenase): enables, EXP PMID:23729502

ATP binding (molecular function, GO:0005524)
- agaSK: enables, IDA PMID:21931163

alpha-galactosidase activity (molecular function, GO:0004557)
- agaSK: enables, IDA PMID:21931163

carbohydrate kinase activity (molecular function, GO:0019200)
- agaSK: enables, IDA PMID:21931163

magnesium ion binding (molecular function, GO:0000287)
- agaSK: enables, IDA PMID:21931163

nucleotidyltransferase activity (molecular function, GO:0016779)
- agaSK: enables, IDA PMID:21931163

raffinose alpha-galactosidase activity (molecular function, GO:0052692)
- agaSK: enables, IDA PMID:21931163

extracellular region (cellular component, GO:0005576)
- rumA1: located in, IDA PMID:11526013
